PD225916
Homo sapiens, Probes & Drugs

Targets (4):
- L3MBTL1 (L3MBTL histone methyl-lysine binding protein 1): biochemical pActivity 6.15
- MAPT (microtubule associated protein tau): biochemical pActivity 4.8
- GAA (alpha glucosidase): biochemical pActivity 6.75
- KDM4E (lysine demethylase 4E): biochemical pActivity 4.4
